Organism: Mus musculus (genes given as human orthologs)
Source: Harmonizome dataset Allen Brain Atlas Adult Mouse Brain Tissue Gene Expression Profiles
Set type: tissue
Association: gene-tissue associations by differential expression of gene across tissues
Measurement: gene expression by in situ hybridization

High expression (296):
RNASE1, CYSLTR2, DSG4, PSD4, MAGEB5, ZNF726, SLCO4C1, PRSS41, FAM227B, TTPA, BTN2A2, FFAR3, RAG2, TMPRSS3, RBM41, SRL, NAGLU, DMBX1, ADRA2B, ZNF175, PPP3R2, PLB1, CLEC6A, UTS2R, MPL,
PPARA, DNAI2, CLN6, ZMIZ2, ZNF189, MAK16, MYLK4, GPT2, AJUBA, PSMB9, RAB3D, BCL10, PIGL, CXCL6, TCERG1, VAMP4, SPINK1, CDC7, TRAF4, WDR73, TRNT1, RUMY1, OR13C8, ADAM17, FAM89A,
SMIM3, KIF20A, LRR1, UQCC6, NMRK2, MBNL1, ZBTB11, GPR20, PIGO, AFP, FLT3LG, NPAS1, CTPS1, SRPK3, TBC1D32, POFUT1, NEUROD4, NDC1, CIMIP5, CA14, CD83, SLC5A12, GLS2, ZFP37, LEP,
CLDN7, TRIQK, LYPLAL1, BNC2, CDK15, IGBP1, MRGBP, RNASE10, RAB34, EPHA8, LYPD6B, HEXIM2, PPP1R27, MYO3B, ALDH1L1, ZDHHC12, UGDH, TIMM23, EFCAB7, EFHC1, ZNF606, DSCAM, TST, UGT2A2, COXFA4L3,
OLFM4, PLSCR5, ZSCAN5B, TOPORS, SPIN4, DDX4, GBP5, SLC10A3, LTA4H, INCA1, WDR75, ZFP28, TUFM, ZNF566, VGLL2, PCDHB11, ANXA10, FYTTD1, RUNX3, PPIE, PIGY, HNRNPA2B1, SASS6, ACMSD, FXYD3,
SARS2, FCRL1, FBXO9, PBK, DNAAF19, QRFPR, SLC67A1, MITD1, IL10, PIK3R6, CACHD1, TRPM1, LRRCC1, SLC25A43, KRT15, CDH24, PLA2G12A, PTH, SLU7, C1orf146, PDE6B, CSF3R, ANO4, NBAS, ZPR1,
TMEM154, MED1, PCDHGA2, PTPN11, NAP1L5, MDGA2, IL33, OR2B11, FAM81B, MRM3, CXCL2, PGM3, ZNF648, NIM1K, ADGRD1, UGT2B28, PRIM1, DOC2A, ZCCHC17, TLCD2, PPP2R3A, DHDH, EBAG9, NKRF, ALG8,
TRMO, GTPBP4, OGDHL, COX7A2L, EIF4EBP2, SLC15A4, MASTL, GSTCD, ZNF655, LYRM4, NEUROG1, JAG1, ABT1, PCDH18, TRIP11, RAB11A, ANGPTL3, SQSTM1, SLX4IP, ZNF23, COL16A1, TEX36, PDP2, EPHB1, PITX2,
PSMD5, NAA25, TRIM50, CD300LF, TINF2, SLC13A2, VN1R4, ATG5, BLOC1S6, RPTN, PHYKPL, ERICH6, CFAP20DC, TUBAL3, ANG, ACP7, NRIP2, SACK1D, LLGL1, NT5C3A, SLFN12L, ADH4, CDK14, OBSCN, MIA2,
IZUMO1R, SNX3, NOVA1, FN3K, RIBC1, CSTF2, MMP1, ARV1, GMPPB, C14orf180, ZBTB7A, CNNM3, PCID2, ORC4, SLC2A2, PAPLN, DCP2, DDX31, VHL, ARID1B, HNF4G, LYRM1, WEE1, UNC5B, TMEM87A,
ACP1, DOP1B, NFKBIB, MTF2, ZNF395, TBC1D22A, KRT81, RND1, SCG5, SNX30, COL15A1, MFSD1, KIF16B, MRPS9, LSG1, USP40, MMP27, CHORDC1, SPX, GHRL, ALDH3A1, CHEK2, ZNF407, SEMA4D, EPG5,
EPHA10, MAGEB18, CCDC184, CAND1, PPP1R3A, ZNF142, OR14J1, MTHFD1, TTN, NTAQ1, A3GALT2, ZNF707, OBI1, NDUFAF4, DHX36, ARSJ, PLAC8L1, SP1, SLC12A2, NSUN7, OPALIN

Low expression (259):
BCL7C, HTR3A, NEK5, GINS3, NKAIN2, ZBTB44, NSMCE1, GLG1, SSC4D, CNTD1, PIBF1, STXBP2, RFTN2, SDCBP2, DCBLD1, LCLAT1, SERP1, CISD3, STX2, FMO5, KDF1, SLC68A1, DERA, TLR6, MYOZ1,
CD28, FBXO48, TMEM267, MOB1B, ZCCHC9, TMEM237, SYNGR4, C19orf25, FYCO1, SLC45A2, MIOX, OR2V2, MFRP, METTL22, LCMT2, PAFAH2, SMYD4, LTF, UCP2, ZBTB22, CHLSN, GEMIN4, PPFIA2, CNKSR2, CNTF,
RAD51AP1, GASK1B, ZFP41, DNASE2, OAS2, KLHDC8B, RSPO2, CLN3, MAML3, CBLIF, STEAP1, ZNF296, SDR16C5, ACSL4, MUC13, RASL11B, MMS22L, FABP6, SHBG, GET4, HPSE, DTNA, BCL2L10, CCL22, ATP6V0A4,
EXO5, ERMAP, MYH3, TMEM114, LYSMD3, CCHCR1, GDF9, FNDC3B, L3HYPDH, PRKAA2, TTR, PRND, SLC39A6, DHX40, STK4, TDRD3, REM2, EGFL6, KATNBL1, STARD13, DIO3, RNF144B, ADAMTS7, FBN1, GLRX2,
COL7A1, ADAMTS8, TBX4, ADAMDEC1, RNF7, ABHD2, RPL7L1, TBL1X, BSPRY, RBMX, FBXO6, NDST1, BUB1, CRTC2, NMU, OR5I1, LRRC40, FKTN, GUCY2C, KMO, GGT1, KRT24, SLC6A19, E2F8, MATN1,
LMOD2, GPR151, CARM1, TSPAN31, CHRM4, TBCK, TM9SF1, MORN3, PRSS23, PNRC2, PLA2G10, IRX4, IL12RB2, SLC3A2, NUAK1, MAP4K1, PROC, P2RY10, MS4A1, TADA2A, MAN1C1, NAA20, OTOL1, B3GALT2, HOMER2,
IL2RB, AMACR, EMCN, PRR16, CPLX4, SCML4, PKP2, CCDC122, TMEM144, RTL4, MBOAT1, CCL2, GJA8, RBP4, HES2, ACVR1C, MRPL57, ACTN4, FARS2, ZNF362, BRD3, CFL1, CST9L, ASB11, GTF2E2,
VIL1, FRG1, OTC, CIMAP1C, CFLAR, GCNT2, CYP26B1, RHOH, HHAT, MPPED2, XPA, LYPD8, HMGCS2, TSTD1, BTN1A1, ABHD5, TTLL8, HIVEP3, MSTN, RYR1, ZNF672, PARP14, SKI, RBM44, SPSB2,
NPY2R, HOXD12, TCEAL5, MANBAL, ZRANB3, BTBD9, SH2D1A, AGBL1, PGM2, ANTXR2, BCL9L, KCNV1, ORMDL3, KRT27, ARG1, MAGT1, OR11L1, PCDHGA3, HARS2, CCDC80, HOXC12, CYP2C8, LDLRAD3, EGLN2, F9,
TOM1L1, UHRF1, HAO1, LRRC18, CEP152, RCC1L, TM6SF1, FGD2, KRT31, IL21R, CCN5, CDKL4, HYAL4, SGCA, LRRC58, KCNMB4, MS4A5, SGPP1, ZNF446, SMAD2, HTR5A, ZNF148, SON, MKNK2, TRIM47,
TLE4, PRKAB1, TRIB3, ALPK1, SERPINB4, VCL, TMEM52B, CTDSPL, STOML3

Gene list: periventricular stratum of TG
